Organism: Rattus norvegicus
Source: Rat Genome Database disease ontology annotations
Evidence codes: ISO sequence orthology

Genes annotated directly (1):
- Stat6 (signal transducer and activator of transcription 6): ISO from OMIM; ISO from ClinVar PMID:16213149

Disease: Hyper-IgE Recurrent Infection Syndrome 6
An autosomal dominant immunologic disorder characterized by early-childhood onset of severe refractory atopic dermatitis, IgE-mediated food and drug allergies, asthma, and eosinophilic esophagitis. Caused by heterozygous gain-of-function mutation in the STAT6 gene on chromosome 12q13.
Identifier: DOID:9006485
Synonyms: HIES6; Hyper-IgE syndrome 6, autosomal dominant, with recurrent infections
Parent terms: is a hyper IgE syndrome
